Organism: Danio rerio
Source: FishEnrichr library GO Biological Process GeneRIF Predicted zscore
Set type: genes predicted for the term from their co-expression with genes already linked to it

Genes (63):
- ajuba (ajuba LIM protein)
- akt2 (AKT serine/threonine kinase 2)
- arhgap1 (Rho GTPase activating protein 1)
- atp6v0ca (ATPase H+ transporting V0 subunit ca)
- ccdc136b (coiled-coil domain containing 136b)
- cdh2 (cadherin 2, type 1, N-cadherin (neuronal))
- cep290 (centrosomal protein 290)
- cntn1b (contactin 1b)
- col18a1a (collagen type XVIII alpha 1 chain a)
- col4a5 (collagen type IV alpha 5 chain)
- crb1 (crumbs cell polarity complex component 1)
- ctnnb2 (catenin, beta 2)
- dusp6 (dual specificity phosphatase 6)
- elovl4b (ELOVL fatty acid elongase 4b)
- en2a (engrailed homeobox 2a)
- epha4a (eph receptor A4a)
- ewsr1a (EWS RNA binding protein 1a)
- fgfr1a (fibroblast growth factor receptor 1a)
- fus (FUS DNA/RNA binding protein)
- gas6 (growth arrest specific 6)
- gja1b (gap junction protein alpha 1b)
- gpc4 (glypican 4)
- gsk3ba (glycogen synthase kinase 3 beta, genome duplicate a)
- inppl1a (inositol polyphosphate phosphatase like 1a)
- mab21l1 (mab-21-like 1)
- macf1a (microtubule actin crosslinking factor 1a)
- med12 (mediator complex subunit 12)
- myh10 (myosin, heavy chain 10, non-muscle)
- myo18aa (myosin XVIIIAa)
- myo1b (myosin IB)
- ndrg1b (N-myc downstream regulated 1b)
- ndrg4 (NDRG family member 4)
- nr2f1a (nuclear receptor subfamily 2, group F, member 1a)
- nr2f2 (nuclear receptor subfamily 2, group F, member 2)
- opn1lw1 (opsin 1 (cone pigments), long-wave-sensitive, 1)
- otx2b (orthodenticle homeobox 2b)
- pax6b (paired box 6b)
- pde6c (phosphodiesterase 6C, cGMP-specific, cone, alpha prime)
- plxnb2a.1 (plexin b2a, tandem duplicate 1)
- prkar1aa (protein kinase, cAMP-dependent, regulatory, type I, alpha (tissue specific extinguisher 1) a)
- rbp3 (retinol binding protein 3)
- rho (rhodopsin)
- robo2 (roundabout, axon guidance receptor, homolog 2 (Drosophila))
- rock2a (rho-associated, coiled-coil containing protein kinase 2a)
- s100b (S100 calcium binding protein, beta (neural))
- sema3aa (sema domain, immunoglobulin domain (Ig), short basic domain, secreted, (semaphorin) 3Aa)
- shox (shox homeobox)
- six3b (SIX homeobox 3b)
- slc1a2b (solute carrier family 1 member 2b)
- slc4a4a (solute carrier family 4 member 4a)
- slc6a5 (solute carrier family 6 member 5)
- slc6a9 (solute carrier family 6 member 9)
- slit3 (slit homolog 3 (Drosophila))
- snap25a (synaptosome associated protein 25a)
- sptan1 (spectrin alpha, non-erythrocytic 1)
- stra6 (signaling receptor and transporter of retinol STRA6)
- tfap2a (transcription factor AP-2 alpha)
- tjp2b (tight junction protein 2b (zona occludens 2))
- tp53bp2a (tumor protein p53 binding protein, 2a)
- vsx1 (visual system homeobox 1 homolog, chx10-like)
- wnk1b (WNK lysine deficient protein kinase 1b)
- zbtb4 (zinc finger and BTB domain containing 4)
- zeb1b (zinc finger E-box binding homeobox 1b)

Gene list: symmetric cell division (GO:0098725)
